LCT (Homo sapiens): relations recorded in curated interaction databases

LCT interacts with CANX (BioGRID/HPRD) [PMID 11751874]; DDX39B (BioGRID) [PMID 32989256]; ESR2 (BioGRID) [PMID 29509190]; HSPA5 (BioGRID/HPRD) [PMID 11751874]; SRC (IntAct) [PMID 17053785].